Organism: Caenorhabditis elegans
Source: Alliance of Genome Resources disease annotations
Evidence codes: IEA electronic annotation

Associated genes (1):
- tufm-1 (Elongation factor Tu, mitochondrial): implicated via orthology, IEA based on TUFM (Hsa)

Disease: combined oxidative phosphorylation deficiency 4
A combined oxidative phosphorylation deficiency that has material basis in homozygous or compound heterozygous mutation in the TUFM gene on chromosome 16p11.2.
Identifier: DOID:0111494
Synonyms: COMBINED OXIDATIVE PHOSPHORYLATION DEFECT TYPE 4; COXPD4; TUFM-RELATED CONDITION
Parent terms: is a autosomal recessive disease; is a combined oxidative phosphorylation deficiency
